# Ag 24hrs post

Organism: Homo sapiens
Source: Enrichr library Enrichr Users Contributed Lists 2020
Set type: gene lists contributed by users
Resource: https://maayanlab.cloud/Enrichr

Genes (130):
ANK3, RUSC2, HPR, MMP12, PIGR, LCN2, IRF8, CD68, CHST1, KRT76, ORM2, IL1B, FGG, KRT79, C3, CXCL2, CHIA, PIP5K1B, PTMA, BCAP29, COL6A1, CXCL3, GPNMB, PDZK1IP1, FASN,
SLC16A11, TRIL, TBX3, SMAD6, SLC7A10, C1QA, COXFA4L2, CD177, CCL3L1, NFKBIZ, ARL11, SLFN13, NPC2, MT1X, FAM107A, PLA2G2D, SNAI1, PSTPIP1, IL1RN, COL13A1, PDE7A, CLEC12A, TIMP1, FCGR1A, CXCL1,
HMGB2, CCL2, SFTPA1, CTSH, AIF1, RMDN2, NNAT, VWA5A, SLFN11, SFTPD, SEMA3B, B3GNT7, HMOX1, CLEC10A, SLC26A4, CXCL14, SLAMF9, C1S, FABP5, SCIMP, CKS2, CAPG, SYNPO, EPSTI1, ELN,
CTSZ, LGALS3, C1QB, TUBA1C, ACSL4, HP, SERPINE2, IFI30, EHD3, IKBKE, BCL2A1, SFTA2, RGS10, PHYHD1, PCOLCE2, IER2, FCGR1BP, KLF2, CCL18, SPP1, FETUB, TC2N, C1QC, GLIPR1, NCF4,
PKIB, CST7, FABP5P3, SFTPA2, RASSF4, SLC7A7, MUC1, LRG1, DBI, ORM1, CCL3, CCL3L3, NOTCH3, SUSD2, IRF5, SEMA4A, MT2A, NR4A1, SDF2L1, SCGB3A1, S100A8, SERPINB10, C4BPA, CCL7, S100A9,
COTL1, CHI3L1, PMAIP1, SOD2, ENPP2
